Structure: dorsal oblique muscle 5
Species: Drosophila melanogaster
Database: Alliance of Genome Resources curated wild-type expression
Description: The ventral-most of the dorsal oblique muscles. It is only found in A1-7 segments.
Identifier: FBbt:00058441
Synonyms: A1-7 DO5; A1-7 dorsal oblique muscle 5; abdominal dorsal oblique muscle 5; DO5 muscle; muscle 20; muscle 20 - dorso-lateral external longitudinal
Parent terms: is a A1-7 dorsal oblique muscle
Child terms with annotated genes: muscle cell of dorsal oblique muscle 5 (2)

Genes expressed here (1):
- dpr10 (defective proboscis extension response 10): (embryonic stage 17, in situ reporter) PMID:30714906; (embryonic stage 14, in situ reporter) PMID:30714906; 3 more

Further genes annotated to more specific terms (2):
- kn (knot)
- nau (nautilus)
